Organism: Homo sapiens
Source: ChEA3 tissue library, lymphatic
Content: genes co-expressed with the factor in samples of this tissue

Co-expressed genes (300):
RP11-153M7.3, CALM2P2, AC006946.12, RP11-628J14.1, HOATZ, SLC36A3, RP11-737O24.3, AP006285.1, AP006285.2, AL049794.1, SLED1, AC111200.2, TLCD3B, DACH2, RFTN2, RP11-51L5.5, CHRNB4, AP000295.9, MAGEB10, FANCD2OS, UNGP1, RP11-673D15.8, HCN1, AC136289.1, MTHFD2P1,
MAK, PTGES3L, LGI1, GCM1, NIM1K, KBTBD12, TERB2, RP11-34P1.1, AC006014.7, DAND5, IPO7P1, TSPAN19, AGBL1, BLOC1S3, OLA1P2, FAM161A, FAM227B, CDC20B, CTD-2021A8.3, RP11-169L17.3, CFAP74, AC068044.1, FERP1, TREH, RP11-56B16.1,
RP11-266L9.1, RP11-775J23.2, CDH18, RP4-673D20.3, RP11-390M11.1, GYG2P1, SPSB2, RPL3L, SEPTIN14, CYP1A2, RPS4XP13, C6orf163, ATP5MC2P4, ZNF565, CTD-3148I10.9, CTB-134H23.3, RP11-355K23B.1, NANOGNB, POM121L8P, PCDHGB8P, RP11-820K3.3, SH3GL1P2, RP1L1, S100A11P1, MTND4P22,
SEC14L4, AP4S1, CTD-2555K7.3, KRT18P47, USP12PY, CTD-3035D6.1, RP11-486O13.3, KRT18P36, RP11-1134I14.4, ICE2P2, PSMD7P1, RP11-172F4.2, RP11-753B7.2, RP11-302B13.5, UBE2V1P2, RP11-446E9.1, ST20-MTHFS, HS6ST1P1, RP11-543P15.1, RP11-356C4.6, UBQLN4P1, C8orf34, CTD-2207O23.10, HNRNPCP3, TAF1A,
ABHD17AP4, PROK1, GLIPR1L2, SP3P, AC105339.1, RP1-13D10.3, RP13-228J13.8, SIRPAP1, BEND3P2, TAS2R13, HNRNPKP4, RP11-460N20.7, TAS2R43, AL023875.1, PEAK3, SC22CB-1E7.1, AC115617.2, CMTM5, BTNL8, RP5-979D14.1, OLIG1, SUCLG2P2, MDS2, RP11-386M24.4, SLC16A6P1,
ZNF587B, RAD51L3-RFFL, EGLN1P1, BMS1P9, CDKL4, C11orf42, RP11-350J20.9, C19orf73, LLPH, IGLC5, DTX2P1, FNBP1P1, SAMD5, ADGRE3, ZNF169, GGNBP1, RPL12P11, ZNF724, BANF1P3, SLC9A4, FBXL18, CTD-3006G17.2, ENPP7P11, AC009967.3, BEST1,
CCDC40, ZNF665, KCTD9P4, GCSAML, IL17RE, CTD-2014B16.2, NFXL1, RAC1P2, KCNH5, HCG4P7, BCL2L14, RNF214, RP11-293B7.1, ZNF230, RP5-961K14.2, NDST4, LRRC74B, AC004980.10, RP11-188C12.2, SLC34A3, AC083899.1, DRC3, KLHL27, FAAP24, SNHG28,
GP5, ACP4, RGPD4, MYOZ3, ABHD1, OPRD1, RP5-837I24.1, TADA2A, AP4M1, TMEM17, ZNF200, ISLR2, H3P16, BSN, HOOK3, CD300LB, ZNF99, ITLN1, UNC5A, ANKAR, ANKRD36BP1, CTC-559E9.6, SEC14L6, ODAPH, TUBE1,
ZP3, ZNF568, RP4-701O16.5, ASPHD2, EYS, AC026248.1, AC112497.1, AC005822.1, GGPS1, ZNF597, SLC2A14, GPR35, TVP23A, HERC2P5, ZNF850, SERBP1P1, HERC2P8, SCN2B, RP11-111M22.2, RP11-229P13.2, SLC6A17, SLC10A2, OBSCN-AS1, PGBD4, CLEC4D,
GCLC, ZNF483, ZNF429, ODF2L, CRISP3, GOSR1, SUPT3H, CYP3A43, PXMP4, EIF4EP2, ZNF70, ABHD18, ZNF347, LETM2, TMEM216, TPTE2P6, ZBTB8B, SLC37A2, PROK2, FUT7, NUTM2E, OTUD6A, PCDHB1, ZNF79, C2orf15,
ZNF791, AP003068.18, RBM14-RBM4, CTD-3092A11.1, SLC24A4, NDUFAF6, HSP90AA4P, PITPNB, FBXL20, TCF23, TRIML2, TRAPPC2B, ZNF557, SCN11A, NHLRC4, RP11-417D4.1, MAP2K4, DLX6, RP11-77K12.1, KLHL33, BMS1P11, RP11-326A13.3, CENPUP2, FAM178B, RP11-74D3.2,
DUX4L29, CABP4, HTRA4, TESK2, ZRANB3, ARPC3P5, OTOG, PDZD7, SLC29A4, PDE11A, CFAP119, SLC52A1, CFAP54, ARID4A, RP11-553D4.2, AF238380.8, EEF1AKMT3, UTP11, WFDC8, OR6C7P, PANX2, PCBD2, IPMKP1, TMEM105, PPP1R26P4

Transcription factor: ZNF630 (zinc finger protein 630)
